Organism: Rattus norvegicus
Source: Gene Ontology annotations
Aspect: biological process
Evidence codes: IEA electronic annotation; ISO sequence orthology; ISS sequence or structural similarity

Genes annotated directly (3):
- Mme (membrane metallo-endopeptidase): involved in, ISS; IEA; ISO
- Ece1 (endothelin converting enzyme 1): involved in, ISO
- Ace (angiotensin I converting enzyme): involved in, ISS; ISO

GO term: substance P catabolic process
The chemical reactions and pathways resulting in the breakdown of the neuropeptide substance P.
Identifier: GO:0010814
Parent terms: is a neuropeptide catabolic process
